# RREB1

Organism: Homo sapiens
Source: Harmonizome dataset Pathway Commons Protein-Protein Interactions
Set type: interacting protein
Association: protein-protein associations from low-throughput or high-throughput protein-protein interaction data
Measurement: association by data aggregation

ras responsive element binding protein 1. The protein encoded by this gene is a zinc finger transcription factor that binds to RAS-responsive elements (RREs) of gene promoters. It has been shown that the calcitonin gene promoter contains an RRE and that the encoded protein binds there and increases expression of calcitonin, which may be involved in Ras/Raf-mediated cell differentiation. Multiple transcript variants encoding several different isoforms have been found for this gene. [provided by RefSeq, Dec 2009] (NCBI Entrez Gene Database, 6239)

Genes (151):
ACADM, ACTL6A, ADARB2, ADH5, ADNP, ALDH18A1, ALPP, ANKRD11, ANKRD12, APPL1, AR, ARID4A, ARID4B, ARID5B, BBX, BCKDK, BCL11A, BCL11B, BEND3, BRMS1, BRMS1L, CCT2, CCT3, CCT4, CCT5,
CCT6A, CCT7, CCT8, CDK2AP1, CDK2AP2, CDYL, CENPV, CHD2, CHD3, CHD4, CHD8, CSNK2A1, CSNK2B, CTBP1, DHX30, DNAJA1, DNTTIP1, EHMT1, EHMT2, EMSY, ESD, FAM120C, GATAD1, GATAD2A, GATAD2B,
GPS2, GSE1, H2BC21, H3-4, HDAC1, HDAC2, HDAC3, HDIP1, HMG20A, HMG20B, IDH2, IKZF1, IKZF2, ING1, ING2, INO80B, IPO5, KDM1A, KDM5A, KPNA1, KPNA3, KPNA4, KPNA6, MBD2, MBD3,
MIDEAS, MIER1, MIER2, MIER3, MTA1, MTA2, MTA3, NARS1, NCOR1, NCOR2, NEUROD1, OGT, PARP12, PFDN2, PFDN5, PFDN6, PHF12, PHF21A, PPP1R10, PWWP2A, RANGAP1, RB1, RBAK, RBBP4, RBBP7,
RCOR1, RCOR2, RCOR3, RERE, RSBN1, SAP130, SAP30, SAP30L, SART1, SIN3A, SIN3B, SINHCAF, SNRNP70, SPTBN1, SRRM2, STOM, SUDS3, SUMO1, SUMO2, TBL1X, TBL1XR1, TCP1, TNRC18, TRERF1, TRMT61A,
TXNDC5, UBC, VBP1, WDR33, WDR5, WIZ, ZBTB2, ZMYM2, ZMYM3, ZMYND11, ZMYND8, ZNF106, ZNF174, ZNF217, ZNF317, ZNF362, ZNF462, ZNF512B, ZNF516, ZNF521, ZNF592, ZNF609, ZNF687, ZNF768, ZNF827,
ZSCAN12

Link: http://www.ncbi.nlm.nih.gov/gene/6239
